# Apoptotic execution phase

Organism: Homo sapiens
Source: miEAA, miRPathDB Reactome mature

microRNAs (20):
- hsa-miR-4766-5p
- hsa-miR-193b-3p
- hsa-miR-124-3p
- hsa-miR-135a-5p
- hsa-miR-186-5p
- hsa-miR-615-3p
- hsa-miR-181b-5p
- hsa-miR-8057
- hsa-miR-4507
- hsa-miR-4724-5p
- hsa-miR-3940-5p
- hsa-miR-1276
- hsa-miR-146a-3p
- hsa-miR-138-5p
- hsa-miR-34a-5p
- hsa-miR-652-3p
- hsa-miR-6839-3p
- hsa-miR-224-5p
- hsa-miR-212-3p
- hsa-miR-6822-3p
